# PMC5655313 F4

Organism: Homo sapiens
Source: Enrichr library PFOCR Pathways 2023
Set type: genes read from a pathway figure of a published paper
Resource: https://pfocr.wikipathways.org/

Genes (10):
FSTL3, GDF11, SMAD1, SMAD2, SMAD3, SMAD4, SMAD5, SMAD7, WFIKKN1, WFIKKN2

Study: PMC5655313
